Multiple Endocrine Neoplasia Type 1
Homo sapiens, DisGeNET, curated associations

UMLS: C0025267
Class: Neoplastic Process

Associated genes (5):
- MEN1 (menin 1): score 0.90; CTD, GENOMICS_ENGLAND, UNIPROT; 44 papers
- CDKN1B (cyclin dependent kinase inhibitor 1B): score 0.40; ORPHANET; 2 papers
- CDKN2C (cyclin dependent kinase inhibitor 2C): score 0.32; ORPHANET; 1 papers
- CDKN2B (cyclin dependent kinase inhibitor 2B): score 0.31; ORPHANET; 1 papers
- CDKN1A (cyclin dependent kinase inhibitor 1A): score 0.30; ORPHANET; 1 papers
